Focal seizures, afebril
Homo sapiens, DisGeNET, all sources

UMLS: C4049830
Class: Disease or Syndrome

Score 0.1 to 0.3 (25):
CLCNKB MTOR GABRG2 GNAO1 GRIN2A KCNA1 NEUROD2 SCN2A SLC12A3 CDKL5 STXBP1 CASK PIGQ TUBB3 POLR3A PNKP SRPX2 PIGP PCDH19 FA2H SLC25A22 TRIM8 PRRT2 SIK1 ARX
